Organism: Rattus norvegicus
Source: Reactome, Enrichment Map gene sets
Note: members projected from human orthologs

Genes (134):
- C4a (complement C4A (Rodgers blood group))
- Vwa1 (von Willebrand factor A domain containing 1)
- Sparcl1 (SPARC like 1)
- Igfbp6 (insulin-like growth factor binding protein 6)
- Prkcsh (PRKCSH beta subunit of glucosidase II)
- Scg3 (secretogranin III)
- Golm1 (golgi membrane protein 1)
- Adam10 (ADAM metallopeptidase domain 10)
- Tf (transferrin)
- Ano8 (anoctamin 8)
- Klk7 (kallikrein-related peptidase 7)
- Mgat4a (alpha-1,3-mannosyl-glycoprotein 4-beta-N-acetylglucosaminyltransferase A)
- Cdh2 (cadherin 2)
- Klk1c6 (kallikrein 1-related peptidase C6)
- Rcn1 (reticulocalbin 1)
- ENSRNOG00000071144
- Serpina1 (serpin family A member 1)
- Cst3 (cystatin C)
- C3 (complement C3)
- Hsp90b1 (heat shock protein 90 beta family member 1)
- Igfbp4 (insulin-like growth factor binding protein 4)
- Ahsg (alpha-2-HS-glycoprotein)
- Fn1 (fibronectin 1)
- Spp2 (secreted phosphoprotein 2)
- Serpinc1 (serpin family C member 1)
- Igf2 (insulin-like growth factor 2)
- Nucb1 (nucleobindin 1)
- Igfbp7 (insulin-like growth factor binding protein 7)
- Fstl3 (follistatin like 3)
- Timp1 (TIMP metallopeptidase inhibitor 1)
- Matn3 (matrilin 3)
- Amtn (amelotin)
- Ccn1 (cellular communication network factor 1)
- Meltf (melanotransferrin)
- Pappa (pappalysin 1)
- Pappa2 (pappalysin 2)
- Ltbp1 (latent transforming growth factor beta binding protein 1)
- C4b (complement C4B)
- Wfs1 (wolframin ER transmembrane glycoprotein)
- Spp1 (secreted phosphoprotein 1)
- Megf6 (multiple EGF-like-domains 6)
- Qsox1 (quiescin sulfhydryl oxidase 1)
- Alb (albumin)
- Apoa1 (apolipoprotein A1)
- Tnc (tenascin C)
- Stc2 (stanniocalcin 2)
- Il6 (interleukin 6)
- Klk9 (kallikrein related-peptidase 9)
- Proc (protein C, inactivator of coagulation factors Va and VIIIa)
- Pdia6 (protein disulfide isomerase family A, member 6)
- Lgals1 (galectin 1)
- Vcan (versican)
- Igfbp1 (insulin-like growth factor binding protein 1)
- Serpina10 (serpin family A member 10)
- Igfbp3 (insulin-like growth factor binding protein 3)
- ENSRNOG00000069479
- Mfge8 (milk fat globule EGF and factor V/VIII domain containing)
- Kng1 (kininogen 1)
- Igfbp2 (insulin-like growth factor binding protein 2)
- Apoa2 (apolipoprotein A2)
- Apol9a (apolipoprotein L9a)
- Klk10 (kallikrein related-peptidase 10)
- Dnajc3 (DnaJ heat shock protein family (Hsp40) member C3)
- Afp (alpha-fetoprotein)
- Plg (plasminogen)
- Dmp1 (dentin matrix acidic phosphoprotein 1)
- Vgf (VGF nerve growth factor inducible)
- P4hb (prolyl 4-hydroxylase subunit beta)
- Itih2 (inter-alpha-trypsin inhibitor heavy chain 2)
- Chgb (chromogranin B)
- Igfbp5 (insulin-like growth factor binding protein 5)
- Pcsk9 (proprotein convertase subtilisin/kexin type 9)
- Fuca2 (alpha-L-fucosidase 2)
- LOC120093819 (apolipoprotein L3-like)
- Cp (ceruloplasmin)
- Mmp2 (matrix metallopeptidase 2)
- Klk5l1 (kallikrein related-peptidase 5 like 1)
- Fam20a (FAM20A, golgi associated secretory pathway pseudokinase)
- Msln (mesothelin)
- Tgoln2 (trans-golgi network protein 2)
- Ctsg (cathepsin G)
- Serpind1 (serpin family D member 1)
- Klk13 (kallikrein related-peptidase 13)
- Apol11a (apolipoprotein L11a)
- App (amyloid beta precursor protein)
- Mmp1 (matrix metallopeptidase 1)
- Csf1 (colony stimulating factor 1)
- Aplp2 (amyloid beta precursor like protein 2)
- Fstl1 (follistatin-like 1)
- Enam (enamelin)
- Ambn (ameloblastin)
- Igf1 (insulin-like growth factor 1)
- Prss23 (serine protease 23)
- Scg2 (secretogranin II)
- Penk (proenkephalin)
- Klk6 (kallikrein related-peptidase 6)
- Notum (NOTUM, palmitoleoyl-protein carboxylesterase)
- Gas6 (growth arrest specific 6)
- Chrdl1 (chordin-like 1)
- Klk1c2 (kallikrein 1-related peptidase C2)
- Bmp15 (bone morphogenetic protein 15)
- Men1 (menin 1)
- Ckap4 (cytoskeleton-associated protein 4)
- Fbn1 (fibrillin 1)
- AABR07058479.1
- Mbtps1 (membrane-bound transcription factor peptidase, site 1)
- Apol2 (apolipoprotein L2)
- Apoe (apolipoprotein E)
- Klk12 (kallikrein related-peptidase 12)
- Apol7al1 (apolipoprotein L7a like 1)
- Klk1c4 (kallikrein 1-related peptidase C4)
- Fgg (fibrinogen gamma chain)
- Apol7bl1 (apolipoprotein L7b like 1)
- Mepe (matrix extracellular phosphoglycoprotein)
- Hrc (histidine rich calcium binding protein)
- Apob (apolipoprotein B)
- Bmp4 (bone morphogenetic protein 4)
- Klk1b3 (kallikrein 1-related peptidase B3)
- F2 (coagulation factor II, thrombin)
- Igfals (insulin-like growth factor binding protein, acid labile subunit)
- Fam20c (FAM20C, golgi associated secretory pathway kinase)
- Gpc3 (glypican 3)
- Apoa5 (apolipoprotein A5)
- Fga (fibrinogen alpha chain)
- Fgf23 (fibroblast growth factor 23)
- Sdc2 (syndecan 2)
- Bpifb2 (BPI fold containing family B, member 2)
- Mia3 (MIA SH3 domain ER export factor 3)
- Pnpla2 (patatin like domain 2, triacylglycerol lipase)
- ENSRNOG00000066972
- Mxra8 (matrix remodeling associated 8)
- Amelx (amelogenin, X-linked)
- Tmem132a (transmembrane protein 132A)
- Ktn1 (kinectin 1)

Pathway: Regulation of IGF Activity by IGFBP
Identifier: 10185361
